Drugs and their targets in the Therapeutic Target Database (DSigDB)
Organism: Homo sapiens

DNC000180: inhibitor of AMY2A
ACARBOSE DERIVED HEXASACCHARIDE: inhibitor of AMY2A
Quinovose: inhibitor of AMY2A
MALTOSYL-ALPHA (1,4)-D-GLUCONHYDROXIMO-1,5-LACTAM: inhibitor of AMY2A
Oltipraz: inhibitor of ANG
CHEMBL34907: inhibitor of ANPEP
CHEMBL36661: inhibitor of ANPEP
1-Aminoethylphosphinic acid: inhibitor of ANPEP
CHEMBL596553: inhibitor of ANPEP
CHEMBL37279: inhibitor of ANPEP
CHEMBL594848: inhibitor of ANPEP
CHEMBL220392: inhibitor of ANPEP
CHEMBL289824: inhibitor of ANPEP
CHEMBL220010: inhibitor of ANPEP
CHEMBL596560: inhibitor of ANPEP
CHEMBL426572: inhibitor of ANPEP
CHEMBL37846: inhibitor of ANPEP
CHEMBL385996: inhibitor of ANPEP
CHEMBL113827: inhibitor of ANPEP
CHEMBL448735: inhibitor of ANPEP
1-aminohexylphosphonic Acid: inhibitor of ANPEP
CHEMBL39768: inhibitor of ANPEP
CHEMBL219940: inhibitor of ANPEP
CHEMBL1093531: inhibitor of ANPEP
CHEMBL595209: inhibitor of ANPEP
CHEMBL286865: inhibitor of ANPEP
CHEMBL376650: inhibitor of ANPEP
CHEMBL374577: inhibitor of ANPEP
CHEMBL219785: inhibitor of ANPEP
CHEMBL182879: inhibitor of ANPEP
CHEMBL1090367: inhibitor of ANPEP
CHEMBL219618: inhibitor of ANPEP
(1-aminobutyl)phosphonic acid: inhibitor of ANPEP
CHEMBL34963: inhibitor of ANPEP
Angiotensin IV: inhibitor of ANPEP
CHEMBL39977: inhibitor of ANPEP
CHEMBL220253: inhibitor of ANPEP
CHEMBL220996: inhibitor of ANPEP
CHEMBL331784: inhibitor of ANPEP
CHEMBL220434: inhibitor of ANPEP
